Organism: Homo sapiens
Source: Enrichr library DisGeNET
Set type: genes associated with a disease
Resource: https://www.disgenet.org

Genes (14):
- AGK (acylglycerol kinase)
- ATP5F1E (ATP synthase F1 subunit epsilon)
- ATPAF2 (ATP synthase mitochondrial F1 complex assembly factor 2)
- AUH (AU RNA binding methylglutaconyl-CoA hydratase)
- CLPB (ClpB family mitochondrial disaggregase)
- HTRA2 (HtrA serine peptidase 2)
- MGA (MAX dimerization protein MGA)
- MICOS13 (mitochondrial contact site and cristae organizing system subunit 13)
- OPA3 (outer mitochondrial membrane lipid metabolism regulator OPA3)
- POLG (DNA polymerase gamma, catalytic subunit)
- SERAC1 (serine active site containing 1)
- TAFAZZIN (tafazzin, phospholipid-lysophospholipid transacylase)
- TIMM50 (translocase of inner mitochondrial membrane 50)
- TMEM70 (transmembrane protein 70)

Gene list: 3-Methylglutaconic Aciduria
